kainic acid
Rattus norvegicus, DrugCentral

Targets (9):
- Grik2 (glutamate ionotropic receptor kainate type subunit 2): pKi 8.43; ion channel
- Grik3 (glutamate ionotropic receptor kainate type subunit 3): pKi 8.42; ion channel
- Gria1 (glutamate ionotropic receptor AMPA type subunit 1): pKi 6.32; ion channel
- Grik1 (glutamate ionotropic receptor kainate type subunit 1): pKi 7.15; ion channel
- Gria3 (glutamate ionotropic receptor AMPA type subunit 3): pKi 5.7; ion channel
- Gria2 (glutamate ionotropic receptor AMPA type subunit 2): pKi 5.43; ion channel
- Grik5 (glutamate ionotropic receptor kainate type subunit 5): pKi 7.82; ion channel
- Gria4 (glutamate ionotropic receptor AMPA type subunit 4): pKi 5.45; ion channel
- Grik4 (glutamate ionotropic receptor kainate type subunit 4): pKi 8.33; ion channel
